Weibel-Palade body
Canis lupus familiaris, Gene Ontology annotations

A large, elongated, rod-shaped secretory granule characteristic of vascular endothelial cells that contain a number of structurally and functionally distinct proteins, of which the best characterized are von Willebrand factor (VWF) and P-selectin. Weibel-Palade bodies are formed from the trans-Golgi network in a process that depends on VWF, which is densely packed in a highly organized manner, and on coat proteins that remain associated with the granules. Upon cell stimulation, regulated exocytosis releases the contained proteins to the cell surface, where they act in the recruitment of platelets and leukocytes and in inflammatory and vasoactive responses.

Identifier: GO:0033093
Parent terms: is a clathrin-coated vesicle; is a secretory granule
Aspect: cellular component
Evidence codes: IEA electronic annotation; ISS sequence or structural similarity

Genes annotated directly (2):
- VWF (von Willebrand factor): located in, IEA; ISS
- APOLD1 (apolipoprotein L domain containing 1): located in, IEA
